Organism: Homo sapiens
Source: Enrichr library Rummagene transcription factors
Set type: gene sets mined from supplementary tables of open-access papers
Resource: https://rummagene.com/

Genes (54):
AFF1, ARID4B, B2M, BCL2A1, BRD2, BST2, CCL5, CD37, CD3G, DAPP1, ETS1, FLI1, GZMA, HIF1A, HNRNPA3, HSPA8, ICAM1, IFIH1, IFIT1, IFIT1B, IL1RN, IRAG2, IRF2, ISG15, JMJD1C,
LMNB1, LRRK2, MAML2, NBR1, NMI, PARP14, PARP8, PELI2, PHF21A, PLXNC1, PRDM1, PSMB8, RELB, RPL19, RSAD2, RSF1, SOCS3, SP100, STAG2, STAT6, TADA3, TLR2, TMBIM6, TNRC6B, UPF2,
USF2, XPO6, YTHDF2, ZFP36L1

Gene list: PMC8799469-41591 2021 1576 MOESM8 ESM.xlsx-Fig2d - PRDM1 57g-SCENIC-predicted Targetome For PRDM1 57 Genes PRDM1
Study: PMC8799469
